# DOCK5-IN-1

Organism: Homo sapiens
Source: Probes & Drugs

Targets (66):
- ABL1 (ABL proto-oncogene 1, non-receptor tyrosine kinase): biochemical pActivity 7.1
- ACVR1 (activin A receptor type 1): biochemical pActivity 6.9
- ALK (ALK receptor tyrosine kinase): biochemical pActivity 7.0
- AURKA (aurora kinase A): biochemical pActivity 7.4
- AURKB (aurora kinase B): biochemical pActivity 7.1
- BTK (Bruton tyrosine kinase): biochemical pActivity 6.8
- CAMK1D (calcium/calmodulin dependent protein kinase ID): biochemical pActivity 7.3
- CAMK2A (calcium/calmodulin dependent protein kinase II alpha): biochemical pActivity 7.4
- CDK5 (cyclin dependent kinase 5): biochemical pActivity 7.4
- CDK7 (cyclin dependent kinase 7): biochemical pActivity 6.7
- CDK8 (cyclin dependent kinase 8): biochemical pActivity 7.3
- CDK9 (cyclin dependent kinase 9): biochemical pActivity 7.7
- CHEK1 (checkpoint kinase 1): biochemical pActivity 7.5
- CLK2 (CDC like kinase 2): biochemical pActivity 7.1
- CLK4 (CDC like kinase 4): biochemical pActivity 8.1
- CSF1R (colony stimulating factor 1 receptor): biochemical pActivity 6.9
- CSNK1A1 (casein kinase 1 alpha 1): biochemical pActivity 6.9
- DAPK3 (death associated protein kinase 3): biochemical pActivity 7.0
- DYRK1A (dual specificity tyrosine phosphorylation regulated kinase 1A): biochemical pActivity 7.6
- DYRK1B (dual specificity tyrosine phosphorylation regulated kinase 1B): biochemical pActivity 7.8
- FGFR1 (fibroblast growth factor receptor 1): biochemical pActivity 7.2
- FLT1 (fms related receptor tyrosine kinase 1): biochemical pActivity 7.1
- FLT3 (fms related receptor tyrosine kinase 3): biochemical pActivity 7.2
- FYN (FYN proto-oncogene, Src family tyrosine kinase): biochemical pActivity 6.6
- GRK5 (G protein-coupled receptor kinase 5): biochemical pActivity 7.1
- GSK3A (glycogen synthase kinase 3 alpha): biochemical pActivity 6.4
- GSK3B (glycogen synthase kinase 3 beta): biochemical pActivity 7.1
- IGF1R (insulin like growth factor 1 receptor): biochemical pActivity 6.6
- IKBKE (inhibitor of nuclear factor kappa B kinase subunit epsilon): biochemical pActivity 7.3
- JAK2 (Janus kinase 2): biochemical pActivity 7.1
- JAK3 (Janus kinase 3): biochemical pActivity 6.7
- KDR (kinase insert domain receptor): biochemical pActivity 6.3
- LCK (LCK proto-oncogene, Src family tyrosine kinase): biochemical pActivity 6.5
- LIMK1 (LIM domain kinase 1): biochemical pActivity 7.0
- LRRK2 (leucine rich repeat kinase 2): biochemical pActivity 7.0
- LTK (leukocyte receptor tyrosine kinase): biochemical pActivity 7.7
- MAP2K1 (mitogen-activated protein kinase kinase 1): biochemical pActivity 7.0
- MAP2K2 (mitogen-activated protein kinase kinase 2): biochemical pActivity 6.9
- MAP4K2 (mitogen-activated protein kinase kinase kinase kinase 2): biochemical pActivity 7.1
- MAP4K4 (mitogen-activated protein kinase kinase kinase kinase 4): biochemical pActivity 6.8
- MAPK14 (mitogen-activated protein kinase 14): biochemical pActivity 6.7
- MAPK8 (mitogen-activated protein kinase 8): biochemical pActivity 6.9
- MAPK9 (mitogen-activated protein kinase 9): biochemical pActivity 7.1
- MET (MET proto-oncogene, receptor tyrosine kinase): biochemical pActivity 8.1
- MST1R (macrophage stimulating 1 receptor): biochemical pActivity 7.0
- NEK2 (NIMA related kinase 2): biochemical pActivity 7.5
- NTRK1 (neurotrophic receptor tyrosine kinase 1): biochemical pActivity 7.0
- NTRK2 (neurotrophic receptor tyrosine kinase 2): biochemical pActivity 6.5
- NTRK3 (neurotrophic receptor tyrosine kinase 3): biochemical pActivity 7.1
- PAK4 (p21 (RAC1) activated kinase 4): biochemical pActivity 6.8
- PDGFRA (platelet derived growth factor receptor alpha): biochemical pActivity 7.3
- PDGFRB (platelet derived growth factor receptor beta): biochemical pActivity 7.2
- PIM1 (Pim-1 proto-oncogene, serine/threonine kinase): biochemical pActivity 7.1
- PRKAA1 (protein kinase AMP-activated catalytic subunit alpha 1): biochemical pActivity 7.3
- PRKACA (protein kinase cAMP-activated catalytic subunit alpha): biochemical pActivity 7.1
- PRKCQ (protein kinase C theta): biochemical pActivity 6.9
- PRKD3 (protein kinase D3): biochemical pActivity 6.7
- PRKX (protein kinase cAMP-dependent X-linked catalytic subunit): biochemical pActivity 6.7
- PTK2 (protein tyrosine kinase 2): biochemical pActivity 6.8
- RET (ret proto-oncogene): biochemical pActivity 7.3
- ROCK1 (Rho associated coiled-coil containing protein kinase 1): biochemical pActivity 6.8
- RPS6KA3 (ribosomal protein S6 kinase A3): biochemical pActivity 6.9
- TAOK1 (TAO kinase 1): biochemical pActivity 6.4
- TBK1 (TANK binding kinase 1): biochemical pActivity 6.9
- TNK2 (tyrosine kinase non receptor 2): biochemical pActivity 7.2
- TYRO3 (TYRO3 protein tyrosine kinase): biochemical pActivity 7.4
